KNS81 CENTRAL NERVOUS SYSTEM
Homo sapiens, Enrichr library Cancer Cell Line Encyclopedia

Set type: genes highly expressed in a cancer cell line relative to other lines
Resource: https://portals.broadinstitute.org/ccle/home

Genes (93):
ACKR1, ACTG2, AMPH, ASPN, ASTN1, CABP7, CADM3, CD180, CDH4, CDH8, CEMIP, CHRDL1, COL10A1, COL11A1, COL8A2, CPM, CTNNA2, CXCL14, DENND2A, FABP7, FAM107A, FAM131B, FAT3, FBXO32, FGF1,
FLG, FLJ31356, FRMPD4, FXYD7, GABBR2, GFAP, GFRA1, GOPC, HAPLN1, HRCT1, HSPA5, HTR2A, ILDR2, ITGA7, KCNIP1, KIRREL3, LINC00312, LINC00323, LINC01551, LIX1, LOC100130705, LOC100506013, LOC100506421, LOC100507165, LOC153469,
LOC158376, LRP1B, LRRC2, MAP1LC3C, MFAP5, MIR9-2HG, MOXD1, MSTN, NFASC, NKAIN3, NOX4, NR2E1, NT5DC3, NTRK3, NUDT10, NXPH2, OLFML1, PCDH20, PCDHB7, PDAP1, PDE1C, PI15, PIPOX, PLD5, POU3F2,
PPFIA2, PRELP, PRSS35, PSMC2, RARB, RARRES2, RGS5, RNF112, SERAC1, SFRP4, SPATA22, SPTBN5, SYNDIG1, THY1, TMEFF2, VXN, ZIC1, ZNF385D
